mmu-miR-669a-3-3p
Mus musculus, DIANA-TarBase v9

Targets supported by HITS-CLIP (3):
Ash1l Ccnd1 Mdfic
